Organism: Rattus norvegicus
Source: Alliance of Genome Resources disease annotations
Evidence codes: IEA electronic annotation

Associated genes (1):
- Psph (phosphoserine phosphatase): implicated via orthology, IEA based on PSPH (Hsa)

Disease: PSPH deficiency
A serine deficiency that has material basis in deficiency of phosphoserine phosphatase impeding the synthesis of L-serine.
Identifier: DOID:0050724
Synonyms: DEFICIENCY OF PHOSPHOSERINE PHOSPHATASE; phosphoserine phosphatase deficiency; PSPHD; PSPH-RELATED CONDITION
Parent terms: is a serine deficiency; is a Growth Disorders; is a Psychomotor Disorders
